Organism: Homo sapiens
Source: DGIdb

Targets (135):
- NAT2 (N-acetyltransferase 2): NCI, PharmGKB
- ADORA1 (adenosine A1 receptor): PharmGKB
- TSPEAR (thrombospondin type laminin G domain and EAR repeats): PharmGKB
- CYP4F11 (cytochrome P450 family 4 subfamily F member 11): PharmGKB
- CYP2C9 (cytochrome P450 family 2 subfamily C member 9): DTC
- ADA (adenosine deaminase): TEND, TdgClinicalTrial
- PDE6G (phosphodiesterase 6G): inhibitor; ChEMBL
- HMOX1 (heme oxygenase 1): NCI
- HSD17B10 (hydroxysteroid 17-beta dehydrogenase 10): DTC
- TMEM196 (transmembrane protein 196): PharmGKB
- ABCC1 (ATP binding cassette subfamily C member 1 (ABCC1 blood group)): NCI
- RAPGEF3 (Rap guanine nucleotide exchange factor 3): DTC
- PDE3A (phosphodiesterase 3A): inhibitor; ChEMBL
- CDH13 (cadherin 13): PharmGKB
- PDE8A (phosphodiesterase 8A): inhibitor; ChEMBL, GuideToPharmacology
- IRS2 (insulin receptor substrate 2): NCI
- IL1B (interleukin 1 beta): PharmGKB
- ITGA2B (integrin subunit alpha 2b): NCI
- ABCB1 (ATP binding cassette subfamily B member 1): PharmGKB
- HGF (hepatocyte growth factor): NCI
- NAT1 (N-acetyltransferase 1): NCI
- PTGER3 (prostaglandin E receptor 3): PharmGKB
- PDE7B (phosphodiesterase 7B): inhibitor; ChEMBL, GuideToPharmacology
- HLA-DRB1 (major histocompatibility complex, class II, DR beta 1): PharmGKB
- FAS (Fas cell surface death receptor): NCI
- TNFRSF11A (TNF receptor superfamily member 11a): PharmGKB
- JMJD8 (jumonji domain containing 8): PharmGKB
- PTGS1 (prostaglandin-endoperoxide synthase 1): inhibitor; ChEMBL, DTC, GuideToPharmacology, TEND, TdgClinicalTrial
- COL26A1 (collagen type XXVI alpha 1 chain): PharmGKB
- PTGS2 (prostaglandin-endoperoxide synthase 2): inhibitor; CIViC, ChEMBL, GuideToPharmacology, TEND, TdgClinicalTrial
- ZDHHC3 (zDHHC palmitoyltransferase 3): PharmGKB
- HSP90AB1 (heat shock protein 90 alpha family class B member 1): DTC
- PDE4D (phosphodiesterase 4D): inhibitor; ChEMBL
- ZBTB22 (zinc finger and BTB domain containing 22): PharmGKB
- SLC29A1 (solute carrier family 29 member 1 (Augustine blood group)): inhibitor; ChEMBL, GuideToPharmacology
- NTRK1 (neurotrophic receptor tyrosine kinase 1): PharmGKB
- F13A1 (coagulation factor XIII A chain): PharmGKB
- PDE1C (phosphodiesterase 1C): inhibitor; ChEMBL
- LINC00473 (long independently transcribed non-coding RNA 473): inhibitor; ChEMBL, TEND, TdgClinicalTrial
- BRCA1 (BRCA1 DNA repair associated): DTC
- CEP68 (centrosomal protein 68): PharmGKB
- PDE6H (phosphodiesterase 6H): inhibitor; ChEMBL
- GFAP (glial fibrillary acidic protein): NCI
- ATAD5 (ATPase family AAA domain containing 5): DTC
- PDE6A (phosphodiesterase 6A): inhibitor; ChEMBL
- ME3 (malic enzyme 3): NCI
- THRA (thyroid hormone receptor alpha): PharmGKB
- KRTAP10-4 (keratin associated protein 10-4): PharmGKB
- HLA-DQB1 (major histocompatibility complex, class II, DQ beta 1): PharmGKB
- ACE (angiotensin I converting enzyme): PharmGKB
- DDIT3 (DNA damage inducible transcript 3): NCI
- PDE5A (phosphodiesterase 5A): inhibitor; ChEMBL, TEND, TTD, TdgClinicalTrial
- IL4 (interleukin 4): PharmGKB
- B4GALT2 (beta-1,4-galactosyltransferase 2): PharmGKB
- CYP1A2 (cytochrome P450 family 1 subfamily A member 2): DTC
- CYP2D6 (cytochrome P450 family 2 subfamily D member 6 (gene/pseudogene)): DTC, PharmGKB
- CHIA (chitinase acidic): PharmGKB
- TSHR (thyroid stimulating hormone receptor): DTC
- HLA-DPB2 (major histocompatibility complex, class II, DP beta 2 (pseudogene)): PharmGKB
- PLCG1 (phospholipase C gamma 1): PharmGKB
- LPA (lipoprotein(a)): PharmGKB
- CYP3A4 (cytochrome P450 family 3 subfamily A member 4): DTC
- CDH15 (cadherin 15): PharmGKB
- ALOX15B (arachidonate 15-lipoxygenase type B): DTC
- FCER1G (Fc epsilon receptor Ig): PharmGKB
- SLC6A12 (solute carrier family 6 member 12): PharmGKB
- EYA1 (EYA transcriptional coactivator and phosphatase 1): PharmGKB
- TSG101 (tumor susceptibility 101): DTC
- PDE6B (phosphodiesterase 6B): inhibitor; ChEMBL
- PDE6D (phosphodiesterase 6D): inhibitor; ChEMBL
- SLC30A9 (solute carrier family 30 member 9): PharmGKB
- AFP (alpha fetoprotein): NCI
- NOS3 (nitric oxide synthase 3): PharmGKB
- GP6 (glycoprotein VI platelet): PharmGKB
- TAPBP (TAP binding protein): PharmGKB
- PLK1 (polo like kinase 1): DTC
- TLR3 (toll like receptor 3): PharmGKB
- AGAP3 (ArfGAP with GTPase domain, ankyrin repeat and PH domain 3): PharmGKB
- GMNN (geminin DNA replication inhibitor): DTC
- PDE1B (phosphodiesterase 1B): inhibitor; ChEMBL
- EHMT2 (euchromatic histone lysine methyltransferase 2): DTC
- FGF2 (fibroblast growth factor 2): NCI
- AGT (angiotensinogen): PharmGKB
- PDE8B (phosphodiesterase 8B): inhibitor; ChEMBL, GuideToPharmacology
- PDE4A (phosphodiesterase 4A): inhibitor; ChEMBL, TEND, TdgClinicalTrial
- TSC1 (TSC complex subunit 1): PharmGKB
- PDE1A (phosphodiesterase 1A): inhibitor; ChEMBL
- HSP90AA1 (heat shock protein 90 alpha family class A member 1): DTC
- GSTP1 (glutathione S-transferase pi 1): PharmGKB
- PPARG (peroxisome proliferator activated receptor gamma): PharmGKB
- PLA2G4A (phospholipase A2 group IVA): PharmGKB
- SLC29A4 (solute carrier family 29 member 4): inhibitor; GuideToPharmacology
- GC (GC vitamin D binding protein): NCI
- COL18A1 (collagen type XVIII alpha 1 chain): NCI
- PDE6C (phosphodiesterase 6C): inhibitor; ChEMBL
- PDE9A (phosphodiesterase 9A): inhibitor; ChEMBL
- RAPGEF4 (Rap guanine nucleotide exchange factor 4): DTC
- CYP2C19 (cytochrome P450 family 2 subfamily C member 19): DTC
- PDE3B (phosphodiesterase 3B): inhibitor; ChEMBL
- DRD1 (dopamine receptor D1): DTC
- CXCL8 (C-X-C motif chemokine ligand 8): NCI
- LTC4S (leukotriene C4 synthase): PharmGKB
- USP1 (ubiquitin specific peptidase 1): DTC
- CYP4F2 (cytochrome P450 family 4 subfamily F member 2): PharmGKB
- ASIC3 (acid sensing ion channel subunit 3): blocker; GuideToPharmacology
- COX8A (cytochrome c oxidase subunit 8A): TTD
- TBXAS1 (thromboxane A synthase 1): PharmGKB
- PIK3CA (phosphatidylinositol-4,5-bisphosphate 3-kinase catalytic subunit alpha): CIViC
- SLC2A4 (solute carrier family 2 member 4): NCI
- ECHS1 (enoyl-CoA hydratase, short chain 1): PharmGKB
- HLA-DPB1 (major histocompatibility complex, class II, DP beta 1): PharmGKB
- WDR24 (WD repeat domain 24): PharmGKB
- PDE2A (phosphodiesterase 2A): inhibitor; ChEMBL
- EFR3A (EFR3 homolog A): PharmGKB
- KAT2A (lysine acetyltransferase 2A): DTC
- FSIP1 (fibrous sheath interacting protein 1): PharmGKB
- THRB (thyroid hormone receptor beta): DTC
- ADAMTSL4-AS1 (ADAMTSL4 antisense RNA 1): NCI
- PDE4B (phosphodiesterase 4B): inhibitor; ChEMBL
- PTGER2 (prostaglandin E receptor 2): PharmGKB
- MYOM2 (myomesin 2): PharmGKB
- PTH (parathyroid hormone): NCI
- PDE7A (phosphodiesterase 7A): inhibitor; ChEMBL
- ATM (ATM serine/threonine kinase): DTC
- PDE4C (phosphodiesterase 4C): inhibitor; ChEMBL
- NRG1 (neuregulin 1): NCI
- CYP24A1 (cytochrome P450 family 24 subfamily A member 1): PharmGKB
- PTGIR (prostaglandin I2 receptor): PharmGKB
- HMGCR (3-hydroxy-3-methylglutaryl-CoA reductase): TTD
- SST (somatostatin): NCI
- NECAB1 (N-terminal EF-hand calcium binding protein 1): PharmGKB
- UGDH (UDP-glucose 6-dehydrogenase): NCI
- UGT1A6 (UDP glucuronosyltransferase family 1 member A6): PharmGKB
- F2R (coagulation factor II thrombin receptor): NCI, PharmGKB
- TGFB1 (transforming growth factor beta 1): PharmGKB

Compound: ASPIRIN
